GO term: tRNA re-export from nucleus
Species: Bos taurus
Database: Gene Ontology annotations
Description: The directed movement from the nucleus to the cytoplasm of a tRNA that was previously exported to the cytoplasm and then imported back into the nucleus. The processes of primary tRNA export and secondary export (re-export) can be distinguished because in organisms in which tRNA splicing occurs in the cytoplasm, the export of a mature tRNA must occur by re-export.
Identifier: GO:0071528
Synonyms: tRNA reexport from nucleus
Parent terms: is a tRNA export from nucleus
Aspect: biological process
Evidence codes: IEA electronic annotation

Genes annotated directly (1):
- XPOT (exportin for tRNA): involved in, IEA
